gga-miR-6712-5p
Gallus gallus, miRDB v6.0

Method: targets predicted by MirTarget, scored from 50 to 100; a score above 80 is most likely real

Predicted targets, score 80 to 90 (22):
CAMK2D, CAPZB, CFD, COMMD10, KCNA2, KPNA6, LOC100857119, MAPK10, MLF1, MYO7A, PLPPR4, RAB5B, RTF1, SEPTIN8, SHROOM3, SLC14A2, SOGA1, SRGAP1, TBC1D1, TRAF6, UHRF1BP1L, WDTC1

Predicted targets, score 90 to 100 (7):
ELFN1, ITGB1BP1, NFIC, TBC1D32, TMEM98, XKR6, ZNF628

Transcript models since retired from RefSeq, score 80 or more (16):
XM_004941167, XM_015280618, XM_015286036, XM_015299679, XM_015299680, XM_015296407, XM_015289123, XM_015289119, XM_015280882, XM_015298650, XM_015276031, XM_015289122, XM_015276033, NM_001031443, XM_015276030, XM_015286163
